# protein localization to cilium

Organism: Drosophila melanogaster
Source: Gene Ontology annotations
Aspect: biological process
Evidence codes: IBA biological aspect of ancestor; IMP mutant phenotype

A process in which a protein is transported to, or maintained in, a location within a cilium.

Genes annotated directly (2):
- INPP5E (Inositol polyphosphate 5-phosphatase E): involved in, IMP PMID:26723017; IBA
- ktub (king tubby): involved in, IMP PMID:24068974; IBA

Genes annotated directly: involved in, IBA (6):
BBS4, BBS1, IFT20, Oseg1, Arl6, Oseg4

Further genes annotated to more specific terms (3):
- BBIP1 (BBSome interacting protein 1)
- Cc2d2a (Coiled-coil and C2 domain containing 2A)
- Rsbp15 (Radial spoke binding protein 15)

Identifier: GO:0061512
Parent terms: is a protein localization to organelle
Child terms with annotated genes: protein localization to non-motile cilium (1); protein localization to motile cilium (1); protein localization to ciliary membrane (1); protein localization to ciliary transition zone (1)
